guanidinoacetate N-methyltransferase activity
Macaca mulatta, Gene Ontology annotations

Catalysis of the reaction: S-adenosyl-L-methionine + guanidinoacetate = S-adenosyl-L-homocysteine + creatine + H+.

Identifier: GO:0030731
Parent terms: is a S-adenosylmethionine-dependent methyltransferase activity
Aspect: molecular function
Evidence codes: IBA biological aspect of ancestor; IEA electronic annotation

Genes annotated directly (1):
- GAMT (guanidinoacetate N-methyltransferase): enables, IEA; IBA
